Relations of Homo sapiens SNORD101 in curated interaction databases, through Pathway Commons

SNORD101 interacts with TRIM25 (BioGRID) [PMID 29117863].